Organism: Schizosaccharomyces pombe
Source: Gene Ontology annotations
Aspect: biological process
Evidence codes: IBA biological aspect of ancestor

Genes annotated directly (3):
- SPOM_SPBC800.11 (inosine-uridine-preferring nucleoside hydrolase): involved in, IBA
- urh1 (uridine ribohydrolase): involved in, IBA
- urh2 (uridine ribohydrolase): involved in, IBA

Further genes annotated to more specific terms (2):
SPOM_SPAC1805.16C, SPOM_SPAC1039.02

GO term: purine nucleoside catabolic process
The chemical reactions and pathways resulting in the breakdown of purine nucleoside, one of a family of organic molecules consisting of a purine base covalently bonded to a sugar ribose (a ribonucleoside) or deoxyribose (a deoxyribonucleoside).
Identifier: GO:0006152
Synonyms: purine nucleoside breakdown; purine nucleoside catabolism; purine nucleoside degradation
Parent terms: is a nucleoside catabolic process; is a purine nucleoside metabolic process; is a purine-containing compound catabolic process
Child terms with annotated genes: purine deoxyribonucleoside catabolic process (1); purine ribonucleoside catabolic process (2)
